GO term: sodium,bicarbonate:chloride antiporter activity
Species: Rattus norvegicus
Database: Gene Ontology annotations
Description: Enables the transfer of a solute or solutes from one side of a membrane to the other according to the reaction chloride(in) + 2 hydrogencarbonate(out) + Na+(out) = chloride(out) + 2 hydrogencarbonate(in) + Na+(in).
Identifier: GO:0140892
Synonyms: sodium,hydrogencarbonate:chloride antiporter activity; sodium-dependent chloride/bicarbonate exchanger activity
Parent terms: is a sodium ion transmembrane transporter activity; is a metal cation:monoatomic cation antiporter activity; is a chloride:bicarbonate antiporter activity
Aspect: molecular function
Evidence codes: IBA biological aspect of ancestor; IDA direct assay; IEA electronic annotation; IMP mutant phenotype; ISO sequence orthology

Genes annotated directly (3):
- Slc4a8 (solute carrier family 4 member 8): enables, IMP PMID:34584093; IDA PMID:8189393; IBA; IEA; 1 more
- Slc4a9 (solute carrier family 4 member 9): enables, ISO
- Slc4a10 (solute carrier family 4 member 10): enables, IDA PMID:20566632; IBA; IEA; ISO
